Organism: Homo sapiens
Source: miEAA, MNDR precursor

microRNAs (38):
- hsa-mir-101-1
- hsa-mir-126
- hsa-mir-124-1
- hsa-mir-222
- hsa-mir-9-1
- hsa-mir-382
- hsa-mir-424
- hsa-mir-203a
- hsa-mir-133b
- hsa-mir-155
- hsa-mir-486-1
- hsa-mir-296
- hsa-mir-200b
- hsa-mir-324
- hsa-mir-425
- hsa-mir-148a
- hsa-mir-19a
- hsa-mir-497
- hsa-mir-181d
- hsa-mir-376a-1
- hsa-mir-218-1
- hsa-mir-451a
- hsa-mir-1-1
- hsa-mir-320a
- hsa-mir-143
- hsa-mir-106b
- hsa-mir-196a-1
- hsa-mir-491
- hsa-mir-145
- hsa-mir-210
- hsa-mir-133a-1
- hsa-mir-484
- hsa-mir-375
- hsa-mir-200c
- hsa-mir-142
- hsa-mir-196b
- hsa-mir-146b
- hsa-mir-130a

microRNA set: Acth-independent macronodular adrenal hyperplasia; aimah
